GO term: RNA polymerase II transcription regulator complex
Species: Candidozyma auris
Database: Gene Ontology annotations
Description: A transcription factor complex that acts at a regulatory region of a gene transcribed by RNA polymerase II.
Identifier: GO:0090575
Parent terms: is a transcription regulator complex; is a nuclear protein-containing complex
Child terms with annotated genes: transcription factor TFIIH core complex (2); transcription factor TFIID complex (3); transcription factor TFIIA complex (2); transcription factor TFIIE complex (1); transcription factor TFIIF complex (1); CCAAT-binding factor complex (1); MBF transcription complex (1)
Aspect: cellular component
Evidence codes: IEA electronic annotation

Genes annotated directly (1):
- B9J08_001300: part of, IEA

Further genes annotated to more specific terms (11):
B9J08_004457 B9J08_004661 CJI97_000142 CJI97_001179 CJI97_001466 CJI97_002434 CJI97_003487 CJI97_003999 CJI97_005197 CJI97_005318 CJI97_005481
